Gene list: Combined immunodeficiency due to CD3gamma deficiency ORPHA:169082
Species: Homo sapiens
Database: Enrichr library Orphanet Augmented 2021
Set type: genes associated with a disease
Resource: http://www.orphadata.org/

Genes (101):
ZAP70, KLRK1, CD40LG, LCK, GIMAP7, TRGC2, CD8B, SH2D1A, KLRB1, ZNF831, FASLG, TRAV14DV4, CD28, GPR174, GZMB, NLRC3, TRGV10, TRBV15, TRAV29DV5, TRAV27, SLAMF6, TRAV41, TRAV4, GBP5, GIMAP1,
SCML4, ITGAL, CD3E, LAT, TRAV3, TRDV1, TRAV5, GPR65, TRAV22, PYHIN1, PTPRC, IL12RB1, TRAV19, ACAP1, UBASH3A, CTSW, GVINP1, CCL5, NKG7, GPR171, ICOS, TRBV19, THEMIS, CD96, ITK,
TRAT1, TRAV23DV6, ANTXRLP1, TRGV2, TRAV16, CCR4, RHOH, GRAP2, TRBV9, IKZF3, GZMA, SEPTIN1, TRBV18, TRBC1, GNLY, TRAV10, P2RY10, TRAV6, BIN2, TRBV27, SIRPG, CD3G, CD5, CD2, TRAV2,
GPR18, GZMH, ARHGAP15, TIGIT, CD3D, CD247, TRAV25, PRF1, SLA2, CD226, TRAV17, GZMK, TRAV21, CLEC2D, TRAC, LY9, CD6, C16orf54, TRAV20, NCR3, LAX1, TRAF3IP3, SLFN12L, TRBC2, TRBV2,
IL2RG
